Organism: Homo sapiens
Source: miEAA, miRBase Seed family mature

microRNAs (1):
hsa-miR-10527-5p

microRNA set: AAGCAAA
